Organism: Homo sapiens
Source: Harmonizome dataset DGIdb Drug Targets 2026
Set type: drug
Association: protein-drug associations by data aggregation and curation
Measurement: association by data aggregation

Genes (20):
- CYP2A13 (cytochrome P450 family 2 subfamily A member 13)
- CA7 (carbonic anhydrase 7)
- NFKB2 (nuclear factor kappa B subunit 2)
- CTDSP1 (CTD small phosphatase 1)
- RELA (RELA proto-oncogene, NF-kB subunit)
- NFKB1 (nuclear factor kappa B subunit 1)
- RACGAP1 (Rac GTPase activating protein 1)
- HIF1A (hypoxia inducible factor 1 subunit alpha)
- POLH (DNA polymerase eta)
- POLI (DNA polymerase iota)
- HPGD (15-hydroxyprostaglandin dehydrogenase)
- ESR1 (estrogen receptor 1)
- EGFR (epidermal growth factor receptor)
- HSD17B10 (hydroxysteroid 17-beta dehydrogenase 10)
- CYP2C9 (cytochrome P450 family 2 subfamily C member 9)
- MAPT (microtubule associated protein tau)
- CYP1A2 (cytochrome P450 family 1 subfamily A member 2)
- CYP2D6 (cytochrome P450 family 2 subfamily D member 6 (gene/pseudogene))
- NFE2L2 (NFE2 like bZIP transcription factor 2)
- CYP3A4 (cytochrome P450 family 3 subfamily A member 4)

Gene list: KAEMPHEROL
Link: https://dgidb.org/results?searchType=drug&searchTerms=KAEMPHEROL
